PMC10189134-Table 4.xls-DEG DOWN-gene Name
Homo sapiens, Enrichr library Rummagene signatures

Study: PMC10189134
Set type: gene sets mined from supplementary tables of open-access papers
Resource: https://rummagene.com/

Labelled down (80):
- ATP11B (ATPase phospholipid transporting 11B (putative))
- MANBA (mannosidase beta)
- RRN3 (RNA polymerase I transcription factor RRN3)
- PMAIP1 (phorbol-12-myristate-13-acetate-induced protein 1)
- H1-2 (H1.2 linker histone, cluster member)
- EGF (epidermal growth factor)
- GATA4 (GATA binding protein 4)
- PRKAA2 (protein kinase AMP-activated catalytic subunit alpha 2)
- COL12A1 (collagen type XII alpha 1 chain)
- SSX2 (SSX family member 2)
- GCH1 (GTP cyclohydrolase 1)
- PDE8B (phosphodiesterase 8B)
- DGKE (diacylglycerol kinase epsilon)
- TYMS (thymidylate synthetase)
- SSX8P (SSX family member 8, pseudogene)
- SGPL1 (sphingosine-1-phosphate lyase 1)
- SLC22A5 (solute carrier family 22 member 5)
- LRP8 (LDL receptor related protein 8)
- NFE2L3 (NFE2 like bZIP transcription factor 3)
- ID1 (inhibitor of DNA binding 1)
- TNF (tumor necrosis factor)
- NT5E (5'-nucleotidase ecto)
- STC1 (stanniocalcin 1)
- PTGES (prostaglandin E synthase)
- SSX6P (SSX family member 6, pseudogene)
- STAT1 (signal transducer and activator of transcription 1)
- ABAT (4-aminobutyrate aminotransferase)
- CALCR (calcitonin receptor)
- SSX1 (SSX family member 1)
- NPY1R (neuropeptide Y receptor Y1)
- SSX7 (SSX family member 7)
- PRMT3 (protein arginine methyltransferase 3)
- SYN1 (synapsin I)
- PHF10 (PHD finger protein 10)
- SSX4 (SSX family member 4)
- RRN3P2 (RRN3 pseudogene 2)
- RRM2B (ribonucleotide reductase regulatory TP53 inducible subunit M2B)
- CASP7 (caspase 7)
- NSD1 (nuclear receptor binding SET domain protein 1)
- RBBP8 (RB binding protein 8, endonuclease)
- GALC (galactosylceramidase)
- IGFBP4 (insulin like growth factor binding protein 4)
- PIGB (phosphatidylinositol glycan anchor biosynthesis class B)
- CBFB (core-binding factor subunit beta)
- USP41P (ubiquitin specific peptidase 41, pseudogene)
- SSX9P (SSX family member 9, pseudogene)
- VDAC1 (voltage dependent anion channel 1)
- RRM1 (ribonucleotide reductase catalytic subunit M1)
- SULF1 (sulfatase 1)
- SSX2B (SSX family member 2B)
- OAS3 (2'-5'-oligoadenylate synthetase 3)
- CEMIP2 (cell migration inducing hyaluronidase 2)
- SLC6A11 (solute carrier family 6 member 11)
- FECH (ferrochelatase)
- PAPSS2 (3'-phosphoadenosine 5'-phosphosulfate synthase 2)
- OAS1 (2'-5'-oligoadenylate synthetase 1)
- CA8 (carbonic anhydrase 8 (inactive))
- SETBP1 (SET binding protein 1)
- PDK4 (pyruvate dehydrogenase kinase 4)
- SMARCD2 (SWI/SNF related BAF chromatin remodeling complex subunit D2)
- PLSCR1 (phospholipid scramblase 1)
- KCNH1 (potassium voltage-gated channel subfamily H member 1)
- PYGL (glycogen phosphorylase L)
- GALNT10 (polypeptide N-acetylgalactosaminyltransferase 10)
- LIPH (lipase H)
- FOLR1 (folate receptor alpha)
- UNG (uracil DNA glycosylase)
- SSX5 (SSX family member 5)
- NDN (necdin, MAGE family member)
- H1-5 (H1.5 linker histone, cluster member)
- HCCS (holocytochrome c synthase)
- USP18 (ubiquitin specific peptidase 18)
- ATP11A (ATPase phospholipid transporting 11A)
- PLA2G4A (phospholipase A2 group IVA)
- SSX3 (SSX family member 3)
- DCTN6 (dynactin subunit 6)
- SAA1 (serum amyloid A1)
- SSX4B (SSX family member 4B)
- CPT1A (carnitine palmitoyltransferase 1A)
- SAA2 (serum amyloid A2)
